Gene set: PMC3414439 F4
Species: Homo sapiens
Database: Enrichr library PFOCR Pathways 2023
Study: PMC3414439
Set type: genes read from a pathway figure of a published paper
Resource: https://pfocr.wikipathways.org/

Genes (16):
CASP3, CAV3, EGFR, ERBB2, ERBB3, ERBB4, GNAI1, GSN, KCNE1, MAP2K3, MAPK3, MKNK1, PRKCA, SRC, TOP2A, TSC2
